Organism: Homo sapiens
Source: Alliance of Genome Resources disease annotations
Evidence codes: IAGP association of genotype and phenotype; IEA electronic annotation

Associated genes (6):
- ACE (angiotensin I converting enzyme): implicated via orthology, IEA based on Ace (Rno)
- ACTN1 (actinin alpha 1): implicated via orthology, IEA based on Actn (Dme)
- ACTN2 (actinin alpha 2): implicated via orthology, IEA based on Actn (Dme)
- ACTN3 (actinin alpha 3): implicated via orthology, IEA based on Actn (Dme)
- ACTN4 (actinin alpha 4): implicated, IAGP | implicated via orthology, IEA based on Actn (Dme), Actn4 (Mmu)
- PLAUR (plasminogen activator, urokinase receptor): implicated via orthology, IEA based on Plaur (Mmu)

Disease: focal segmental glomerulosclerosis 1
A focal segmental glomerulosclerosis that has material basis in an autosomal dominant mutation of the ACTN4 gene on chromosome 19q13.2.
Identifier: DOID:0111128
Synonyms: focal sclerosis with hyalinosis; FSGS1
Parent terms: is a autosomal dominant disease; is a focal segmental glomerulosclerosis
